Organism: Homo sapiens
Source: Harmonizome dataset GeneRIF Biological Term Annotations
Set type: biological term
Association: gene-biological term associations from literature-supported statements describing functions of genes
Measurement: association by literature curation

Genes (220):
BIRC5, HBA1, SLC15A1, CD40, CYP2E1, POMC, HABP2, STK4, BGLAP, MIR499A, GSK3B, IGFBP1, GRHL1, TARDBP, HMOX1, XBP1, REG1A, ANXA2, EPOR, VWF, STAT5A, LITAF, ADIPOR2, S100B, CCKBR,
NOS3, NOS2, HRG, AHSG, SIRT1, NAMPT, RYK, STAT3, KCNE2, OPTN, PNPLA2, MIR208A, ENO2, ADM2, OLR1, TFF1, RPS6KA5, HTATIP2, LPA, HCAR2, CCL3, PML, TNNI3, KISS1, TNFSF13B,
CD40LG, SST, SLC12A6, ABCA3, PNPT1, GPER1, ALDH3A1, ADRA2B, LGALS1, ADAMTS13, C9orf72, REN, AGT, GNRHR, CX3CL1, PLA2G2A, GATA2, VEGFA, LEP, VAPB, ADRA2C, MEDAG, FABP4, MPP1, NOTCH1,
PDGFA, CRH, TRPC1, BRAF, CRP, KITLG, ESR1, SLC3A1, RGN, ADIPOQ, NPS, TNFRSF11B, HSPA4, HIF1A, IL17A, MAZ, LHCGR, NKX2-5, NPY1R, ENPP2, MAPT, KCNJ3, SCN10A, HTR4, TH,
PRDX4, MST1R, LAMB1, IFNL2, DRD1, MIR210, CLRN1, F7, APOE, GHRL, RIGI, HSPA5, PYY, CTSK, PTPRD, IFNL3, STC1, PANX1, MGP, DAOA, IL1RAPL1, LMNA, SLC6A15, HNRNPD, NTF3,
UBQLN2, NR3C2, MTAP, GHSR, ACE2, ADORA1, KLF6, NR4A2, LPL, IL17F, FOXO3, MIR196A2, TXN, FLG, CASQ2, IL6, UTS2, CXCR1, INHBA, GSK3A, APP, F8, MPO, IL27, GPR55,
ARHGAP22, MAPK3, MIF, OPA1, NRGN, SCN5A, TMEM109, MAD2L2, TAC1, PRNP, PON2, ABCB1, TCF7L2, TRPM8, CDT1, DEFB4A, LRP1, PPARGC1A, ELAVL1, MUC1, NPSR1, FPR1, MMP1, PDE4B, VIP,
HEXIM1, FBXO7, PON1, TP53, KCNJ2, APOH, IFNL1, MMP9, RELA, CALCA, ADRA2A, DMD, EDN1, PON3, ICAM1, NEFM, GP5, F2, MIR134, BDNF, PAEP, CEL, LGALS8, SPP1, CACNA1H,
F3, GRM3, HSP90B1, IL32, BCHE, AIMP1, F13A1, PIGF, GP9, ICAM4, GP1BA, DNM2, ADORA2A, OPRD1, GGT1, UTS2R, MMP3, LEPR, FABP1, TNF

Gene list: pathophysiological
